Organism: Schizosaccharomyces pombe
Source: PomBase single-locus phenotype annotations

Genes whose perturbation gives this phenotype (6):
- alp14 (microtubule polymerase alp14): alp14delta (deletion, microscopy) PMID:22696680
- mal3 (microtubule-binding protein Mal3): mal3delta (deletion, microscopy) PMID:22696680
- mto1 (gamma tubulin complex linker Mto1): mto1delta (deletion, microscopy) PMID:15772152
- tea1 (cell end marker Tea1): tea1delta-200 (partial_amino_acid_deletion, Not assayed or wild type, microscopy) PMID:12034771; tea1delta (deletion, microscopy) PMID:11007487
- tea2 (kinesin family plus-end directed microtubule motor Tea2): tea2delta (deletion, microscopy) PMID:22696680
- tip1 (CLIP170 family protein Tip1): tip1delta (deletion, microscopy) PMID:15509865

Phenotype: normal protein localization to interphase microtubule plus-end
A cell phenotype observed in the vegetative growth phase of the life cycle in which the localization of a protein to the plus-end of a cytoplasmic microtubule is normal (i.e. indistinguishable from wild type) during interphase of the mitotic cell cycle.
Identifier: FYPO:0004731
Synonyms: normal protein localisation to cytoplasmic microtubule plus-end during mitotic interphase; normal protein localisation to interphase microtubule plus-end; normal protein localization to cytoplasmic microtubule plus end during mitotic interphase; normal protein localization to cytoplasmic microtubule plus-end during interphase during vegetative growth; normal protein localization to cytoplasmic microtubule plus-end during interphase of mitotic cell cycle; normal protein localization to cytoplasmic microtubule plus-end during mitotic interphase
Parent terms: is a cellular physical quality phenotype during vegetative growth; is a normal protein localization to microtubule end during mitotic interphase; is a normal protein localization to interphase microtubule
